Organism: Homo sapiens
Source: ChEA3 tissue library, breast
Content: genes co-expressed with the factor in samples of this tissue

Co-expressed genes (300):
HOXC10 GGCT TIMELESS RBBP7 HOXC13 TMEM106C KAZALD1 C11orf52 CREB3L4 TSFM MAGEF1 CKMT1B GPR160 GNPNAT1 RMI2 CKMT1A DHTKD1 ACOT4 MCRS1 JPT2 TM7SF2 TMBIM6 NCBP2 HOXC4 CORO1B
TBC1D30 FRAT2 RUSC1 TSPAN13 IDH2 SAPCD2 GSE1 STRA13 DAP3 GRHL2 ZBTB42 SPDEF DYNLT2B NIPSNAP1 GSR YBX2 PPP2R2C SLC29A2 ARF3 PRR13 EIF2B5 DDX23 POLR2H RHOXF1P3 MYBL2
LAPTM4B QPRT PAQR4 EIF2AK1 PPFIA3 FOXA1 TSTD1 RPL41 ARL3 RFC3 ELL3 EFNA3 CANT1 FKBP4 SYNGR2 CDC50B ATP5F1B CS UBL3 DNAJC14 LYSET P2RY6 NDUFB10 UGT3A2 ESRP2
CDK4 KREMEN2 RAB1B EMP2 TMEM184A P2RX2 GINS2 DNAJC22 DNAJA3 TDG SMUG1 ERBB3 FANCI TMEM268 COPZ1 TMEM141 MDH2 SNRPD3 RELL2 CDK2 PPM1H MANEAL PACSIN1 GPR27 SPATS2
CTB-147C22.3 UQCC4 DCTPP1 HMCES PCDHA3 ENSA MRPS34 SRSF9 TMEM183A PCCB COG4 LOC440461 UBR7 BRI3BP IQANK1 GSPT1 PRKAG1 TKFC NCAM2 CMAS WWC3 SLC25A39 MRPL49 ATP23 XG
SRP54 FRG1FP ATP6AP1 FAM174B MCCC1 HOXC5 MSX2 PCDHA1 FYTTD1 PKMYT1 BNIP3P34 SLC61A1 PRPF19 PYM1 EZHIP VSIG10L NUDT16L1 PAX9 AKT1 PTGES3 NEMP1 TMEM45B PCBP2 VPS26B ST14
MRM2 CIAO2A ASCL2 PKIB ACOT6 AC145212.1 LTAP1 MOAP1 HNRNPF COQ7 SOWAHA SEPHS2 RAB25 LRRC73 MCM4 BRCC3 CTPS2 ATP2C2 VPS72 VMO1 ATP5MC2 PA2G4 MSRB1 XXBAC-BPG248L24.10 XPOT
PROSER1 ATXN7L3B TPD52L1 PCDHB8 RP11-288C17.1 TROAP CFL1 PCP4L1 DOLPP1 VCX3B SYBU LEO1 FREM2 FUNDC1 C9orf43 PTPMT1 SERF2 TDH TMEM97 RAD23B SLC9A2 PRIM1 LAGE3 TMPRSS13 PACSIN3
RFC2 GNG13 CPT1A ERI2 PARL TUFM IL17D ZNF239 MRFAP1 ORMDL2 OR8G5 VCX CLIC3 HSD17B10 NKX2-2 AIFM1 GOLGA5 HSBP1 ABCC6P1 TLCD1 PIGM TMEM164 COA4 MARVELD3 C11orf98
LSM3 SLC35A1 AP2M1 BCKDHA RP11-296A16.1 CT45A3 PDHA1 EPN3 HDDC3 AARS1 SURF1 ZNF98 FKBP3 RAB15 PIGX ATPAF1 VCX3A FLYWCH2 NXPH4 SNRPE HILPDA FOXRED1 JTB UBE2QL1 RP11-834C11.12
ATP5IF1 CBX8 RPL35A CHCHD2 EARS2 KBTBD4 FAHD1 GDE1 BLVRB HMX1 UMPS MACROD1 FAM120AOS UBE2I GTF2E1 EI24 E2F1 MB SNRNP25 RFC4 FTCDNL1 TMED3 PPT1 AP1B1 GAGE12F
GAGE12G TUBA5P CYP2J2 MTHFD2 KANSL2 CYB561 BDH1 RHOXF1P1 PYCR1 DPAGT1 GON7 PXMP4 AC004381.6 NFYB SNAPIN XBP1 CDH1 MTCH2 ERG28 MCM2 RTL8B PCDHA6 RP5-1028K7.3 ALDH3B2 PGP

Transcription factor: HOXC11 (homeobox C11)
